methylenetetrahydrofolate reductase [NAD(P)H] activity
Candida tropicalis MYA-3404, Gene Ontology annotations

Catalysis of the reaction: (6S)-5-methyl-5,6,7,8-tetrahydrofolate + NAD(P)+ = (6R)-5,10-methylene-5,6,7,8-tetrahydrofolate + NAD(P)H + H+.

Identifier: GO:0004489
Synonyms: 5,10-methylenetetrahydrofolate reductase (FADH) activity; 5,10-methylenetetrahydrofolate reductase (FADH2) activity
Parent terms: is a oxidoreductase activity, acting on the CH-NH group of donors, NAD or NADP as acceptor
Aspect: molecular function
Evidence codes: IEA electronic annotation

Genes annotated directly (2):
- MET13 (methylenetetrahydrofolate reductase (NAD(P)H)): enables, IEA
- CTRG_02026 (methylenetetrahydrofolate reductase (NAD(P)H)): enables, IEA
